Organism: Homo sapiens
Source: DisGeNET, all sources
Class: Disease or Syndrome; Congenital Abnormality

Score 0.3 or more (7):
LARS2, CLPP, HSD17B4, HARS2, TWNK, ERAL1, SGO2

Score below 0.1, mostly text-mined (7):
- CHMP1B (charged multivesicular body protein 1B)
- FOXL2 (forkhead box L2)
- HARS1 (histidyl-tRNA synthetase 1)
- SPINT2 (serine peptidase inhibitor, Kunitz type 2)
- CLDN14 (claudin 14)
- PSMC3IP (PSMC3 interacting protein)
- TBC1D24 (TBC1 domain family member 24)

Disease: Gonadal dysgenesis XX type deafness
UMLS: C0685838
